Set: positive t cell selection
Species: Homo sapiens
Database: Harmonizome dataset GO Biological Process Annotations 2015
Description: The process of sparing immature T cells which react with self-MHC protein complexes with low affinity levels from apoptotic death. (Gene Ontology, GO_0043368)
Link: http://amigo.geneontology.org/amigo/term/GO:0043368
Set type: biological process

Genes (11):
BCL11B, BRAF, CD3D, CD74, DOCK2, ITPKB, SHH, SRF, STK11, THEMIS, ZAP70
